Disease: clear cell adenocarcinoma
Species: Drosophila melanogaster
Database: Alliance of Genome Resources disease annotations
Description: An adenocarcinoma that derives from epithelial cells which have clear cytoplasm.
Identifier: DOID:4468
Synonyms: clear cell adenocarcinomas; malignant mesonephroma; mesonephric adenocarcinoma; mesonephroid clear cell carcinoma; water-clear cell adenocarcinoma; water-clear cell carcinoma
Parent terms: is a adenocarcinoma; is a Mesonephroma
Evidence codes: IEA electronic annotation

Associated genes (2):
- Pc (Polycomb): marker via orthology, IEA based on CBX7 (Hsa)
- Daxx (Daxx-like protein): marker via orthology, IEA based on DAXX (Hsa)
